Organism: Xenopus tropicalis
Source: Gene Ontology annotations
Aspect: molecular function
Evidence codes: IEA electronic annotation

Genes annotated directly: enables, IEA (25):
LOC100498474 pde10a pde11a pde1a pde1b pde1c pde2a pde3a pde3b pde4a pde4b pde4c pde4d pde5a pde6a pde6b pde6c pde6g pde6h pde7a pde7b pde8a pde8b pde9a pde9al

GO term: 3',5'-cyclic-nucleotide phosphodiesterase activity
Catalysis of the reaction: a nucleoside 3',5'-cyclic phosphate + H2O = a nucleoside 5'-phosphate.
Identifier: GO:0004114
Synonyms: 3',5' cyclic-nucleotide phosphodiesterase activity
Parent terms: is a cyclic-nucleotide phosphodiesterase activity
Child terms with annotated genes: 3',5'-cyclic-AMP phosphodiesterase activity (22); 3',5'-cGMP-stimulated cyclic-nucleotide phosphodiesterase activity (2); 3',5'-cyclic-GMP phosphodiesterase activity (25)
